cfa-miR-129
Canis lupus familiaris, miRDB v6.0

Method: targets predicted by MirTarget, scored from 50 to 100; a score above 80 is most likely real

Predicted targets, score 80 to 90 (129):
- OTX1 (orthodenticle homeobox 1)
- MOSPD2 (motile sperm domain containing 2)
- FGF18 (fibroblast growth factor 18)
- DSE (dermatan sulfate epimerase)
- SPOP (speckle type BTB/POZ protein)
- DLGAP2 (DLG associated protein 2)
- TBL1XR1 (TBL1X/Y related 1)
- CTCF (CCCTC-binding factor)
- DUSP6 (dual specificity phosphatase 6)
- SPATA18 (spermatogenesis associated 18)
- LMNA (lamin A/C)
- TMEM260 (transmembrane protein 260)
- TMPO (thymopoietin)
- DORIP1 (dopamine receptor interacting protein 1)
- GLYR1 (glyoxylate reductase 1 homolog)
- SGCB (sarcoglycan beta)
- DCN (decorin)
- MAP3K13 (mitogen-activated protein kinase kinase kinase 13)
- ADGRE2 (adhesion G protein-coupled receptor E2)
- NR4A2 (nuclear receptor subfamily 4 group A member 2)
- ERRFI1 (ERBB receptor feedback inhibitor 1)
- POU2F1 (POU class 2 homeobox 1)
- ANKS1B (ankyrin repeat and sterile alpha motif domain containing 1B)
- PTPRC (protein tyrosine phosphatase receptor type C)
- LARP1 (La ribonucleoprotein 1, translational regulator)
- UNC5D (unc-5 netrin receptor D)
- B3GALT1 (beta-1,3-galactosyltransferase 1)
- CNTNAP4 (contactin associated protein family member 4)
- RO60 (Ro60, Y RNA binding protein)
- BAG5 (BAG cochaperone 5)
- CSF3R (colony stimulating factor 3 receptor)
- NOCT (nocturnin)
- CCAR1 (cell division cycle and apoptosis regulator 1)
- FUT8 (fucosyltransferase 8)
- OTUD6B (OTU deubiquitinase 6B)
- LPP (LIM domain containing preferred translocation partner in lipoma)
- SLC25A25 (solute carrier family 25 member 25)
- FAM174A (family with sequence similarity 174 member A)
- PAK5 (p21 (RAC1) activated kinase 5)
- SURF2 (surfeit 2)
- CRYAA (crystallin alpha A)
- ETV5 (ETS variant transcription factor 5)
- KCNB1 (potassium voltage-gated channel subfamily B member 1)
- HOXA5 (homeobox A5)
- CFAP20 (cilia and flagella associated protein 20)
- PIAS4 (protein inhibitor of activated STAT 4)
- EMP1 (epithelial membrane protein 1)
- TET2 (tet methylcytosine dioxygenase 2)
- PDCD6 (programmed cell death 6)
- PSD3 (pleckstrin and Sec7 domain containing 3)
- ATP2B1 (ATPase plasma membrane Ca2+ transporting 1)
- TTLL7 (tubulin tyrosine ligase like 7)
- ZNF827 (zinc finger protein 827)
- ST6GALNAC5 (ST6 N-acetylgalactosaminide alpha-2,6-sialyltransferase 5)
- MRAP2 (melanocortin 2 receptor accessory protein 2)
- TRPC4 (transient receptor potential cation channel subfamily C member 4)
- CEP76 (centrosomal protein 76)
- RIMS2 (regulating synaptic membrane exocytosis 2)
- VPS4B (vacuolar protein sorting 4 homolog B)
- CBX6 (chromobox 6)
- CTDSPL2 (CTD small phosphatase like 2)
- RAB27B (RAB27B, member RAS oncogene family)
- JKAMP (JNK1/MAPK8 associated membrane protein)
- UBQLN1 (ubiquilin 1)
- IPO7 (importin 7)
- TTBK2 (tau tubulin kinase 2)
- CRISP2 (cysteine rich secretory protein 2)
- SC5D (sterol-C5-desaturase)
- SELENOT (selenoprotein T)
- RBFOX1 (RNA binding fox-1 homolog 1)
- APCDD1 (APC down-regulated 1)
- PTPRB (protein tyrosine phosphatase receptor type B)
- KLF12 (KLF transcription factor 12)
- LAMP2 (lysosomal associated membrane protein 2)
- ZNF462 (zinc finger protein 462)
- NPEPPS (aminopeptidase puromycin sensitive)
- MCC (MCC regulator of WNT signaling pathway)
- UBE2K (ubiquitin conjugating enzyme E2 K)
- AUTS2 (activator of transcription and developmental regulator AUTS2)
- DUSP10 (dual specificity phosphatase 10)
- EBF1 (EBF transcription factor 1)
- RNF180 (ring finger protein 180)
- CGGBP1 (CGG triplet repeat binding protein 1)
- UBASH3B (ubiquitin associated and SH3 domain containing B)
- CADM2 (cell adhesion molecule 2)
- CCNYL1 (cyclin Y like 1)
- BCL7A (BAF chromatin remodeling complex subunit BCL7A)
- PTER (phosphotriesterase related)
- FAM32A (family with sequence similarity 32 member A)
- DARS2 (aspartyl-tRNA synthetase 2, mitochondrial)
- NFAT5 (nuclear factor of activated T cells 5)
- NRXN2 (neurexin 2)
- ELK3 (ETS transcription factor ELK3)
- ARIH1 (ariadne RBR E3 ubiquitin protein ligase 1)
- TCEAL1 (transcription elongation factor A like 1)
- MAMDC2 (MAM domain containing 2)
- FAM180A (family with sequence similarity 180 member A)
- CYP2C41 (cytochrome P450 2C41)
- TNFSF11 (TNF superfamily member 11)
- TNRC6C (trinucleotide repeat containing adaptor 6C)
- MFAP3L (microfibril associated protein 3 like)
- RBFOX2 (RNA binding fox-1 homolog 2)
- WEE1 (WEE1 G2 checkpoint kinase)
- AKAP10 (A-kinase anchoring protein 10)
- KLHL32 (kelch like family member 32)
- PTP4A1 (protein tyrosine phosphatase 4A1)
- FMR1 (Fragile X messenger ribonucleoprotein 1)
- SERPINA6 (serpin family A member 6)
- KALRN (kalirin RhoGEF kinase)
- TMEM169 (transmembrane protein 169)
- PDE5A (phosphodiesterase 5A)
- ARID5B (AT-rich interaction domain 5B)
- NIPBL (NIPBL cohesin loading factor)
- HYCC2 (hyccin PI4KA lipid kinase complex subunit 2)
- BMP2 (bone morphogenetic protein 2)
- KLHL5 (kelch like family member 5)
- MTF1 (metal regulatory transcription factor 1)
- THBS1 (thrombospondin 1)
- ARL6IP6 (ADP ribosylation factor like GTPase 6 interacting protein 6)
- ARLN (allregulin)
- NEDD1 (NEDD1 gamma-tubulin ring complex targeting factor)
- MTMR9 (myotubularin related protein 9)
- CMTM6 (CKLF like MARVEL transmembrane domain containing 6)
- YWHAB (tyrosine 3-monooxygenase/tryptophan 5-monooxygenase activation protein beta)
- F2R (coagulation factor II thrombin receptor)
- TAOK3 (TAO kinase 3)
- PPARG (peroxisome proliferator activated receptor gamma)
- YIPF6 (Yip1 domain family member 6)
- ITGA6 (integrin subunit alpha 6)

Predicted targets, score 90 to 100 (77):
- PURA (purine rich element binding protein A)
- CDH7 (cadherin 7)
- CADM1 (cell adhesion molecule 1)
- B4GALT4 (beta-1,4-galactosyltransferase 4)
- STEAP2 (STEAP2 metalloreductase)
- ZNF281 (zinc finger protein 281)
- RAPGEF5 (Rap guanine nucleotide exchange factor 5)
- RPE65 (retinoid isomerohydrolase RPE65)
- UNCX (UNC homeobox)
- RB1CC1 (RB1 inducible coiled-coil 1)
- LRIG3 (leucine rich repeats and immunoglobulin like domains 3)
- ACTN4 (actinin alpha 4)
- COL3A1 (collagen type III alpha 1 chain)
- ARID3A (AT-rich interaction domain 3A)
- CAMTA1 (calmodulin binding transcription activator 1)
- LOC482938 (zinc finger protein 705A)
- TENT4B (terminal nucleotidyltransferase 4B)
- ZBTB10 (zinc finger and BTB domain containing 10)
- TMED5 (transmembrane p24 trafficking protein 5)
- NBEAL1 (neurobeachin like 1)
- FNDC5 (fibronectin type III domain containing 5)
- ITPR1 (inositol 1,4,5-trisphosphate receptor type 1)
- ABLIM1 (actin binding LIM protein 1)
- GABBR2 (gamma-aminobutyric acid type B receptor subunit 2)
- LRRC4C (leucine rich repeat containing 4C)
- CTBP2 (C-terminal binding protein 2)
- OTUD7B (OTU deubiquitinase 7B)
- ELAVL4 (ELAV like RNA binding protein 4)
- ZMAT2 (zinc finger matrin-type 2)
- MCFD2 (multiple coagulation factor deficiency 2, ER cargo receptor complex subunit)
- IFFO2 (intermediate filament family orphan 2)
- VCP (valosin containing protein)
- SERINC5 (serine incorporator 5)
- KCTD1 (potassium channel tetramerization domain containing 1)
- SUN2 (Sad1 and UNC84 domain containing 2)
- HLCS (holocarboxylase synthetase)
- BACH2 (BTB domain and CNC homolog 2)
- ZNF385D (zinc finger protein 385D)
- NOL4 (nucleolar protein 4)
- ZNRF1 (zinc and ring finger 1)
- CBLB (Cbl proto-oncogene B)
- RBMS1 (RNA binding motif single stranded interacting protein 1)
- DLK1 (delta like non-canonical Notch ligand 1)
- TEAD1 (TEA domain transcription factor 1)
- ARHGEF10L (Rho guanine nucleotide exchange factor 10 like)
- ACTN1 (actinin alpha 1)
- PDS5A (PDS5 cohesin associated factor A)
- ZFP36L1 (ZFP36 ring finger protein like 1)
- CLOCK (clock circadian regulator)
- KANK4 (KN motif and ankyrin repeat domains 4)
- PBX3 (PBX homeobox 3)
- CYP4A11 (cytochrome P450, family 4, subfamily A, polypeptide 11)
- TACC1 (transforming acidic coiled-coil containing protein 1)
- NRXN1 (neurexin 1)
- JAK1 (Janus kinase 1)
- LIMS1 (LIM zinc finger domain containing 1)
- SLC38A6 (solute carrier family 38 member 6)
- CREBRF (CREB3 regulatory factor)
- ETV1 (ETS variant transcription factor 1)
- CHMP2B (charged multivesicular body protein 2B)
- JADE1 (jade family PHD finger 1)
- MBNL3 (muscleblind like splicing regulator 3)
- PBX1 (PBX homeobox 1)
- PITPNB (phosphatidylinositol transfer protein beta)
- PLA2G12A (phospholipase A2 group XIIA)
- FBXW7 (F-box and WD repeat domain containing 7)
- NFIC (nuclear factor I C)
- VPS26A (VPS26, retromer complex component A)
- ZFHX3 (zinc finger homeobox 3)
- SEMA6A (semaphorin 6A)
- NDST3 (N-deacetylase and N-sulfotransferase 3)
- SSPN (sarcospan)
- OXR1 (oxidation resistance 1)
- ETS1 (ETS proto-oncogene 1, transcription factor)
- ARFGEF2 (ADP ribosylation factor guanine nucleotide exchange factor 2)
- POU2F2 (POU class 2 homeobox 2)
- BEAN1 (brain expressed associated with NEDD4 1)

Transcript models since retired from RefSeq, score 80 or more (429):
XM_003434067, XM_003434068, XM_003434511, XM_003435551, XM_003435552, XM_003435650, XM_003639652, XM_003639968, XM_003640173, XM_005615385, XM_005615576, XM_005615663, XM_005615809, XM_005615812, XM_005617100, XM_005617273, XM_005617274, XM_005617275, XM_005617294, XM_005617432, XM_005617434, XM_005617898, XM_005617939, XM_005617941, XM_005617944,
XM_005617945, XM_005617946, XM_005618027, XM_005618186, XM_005618190, XM_005618628, XM_005619382, XM_005619424, XM_005619425, XM_005619569, XM_005619735, XM_005620226, XM_005620228, XM_005620758, XM_005620759, XM_005620767, XM_005620768, XM_005620819, XM_005621128, XM_005621399, XM_005621401, XM_005621402, XM_005621403, XM_005621404, XM_005622275,
XM_005622874, XM_005622916, XM_005623743, XM_005624150, XM_005625561, XM_005625914, XM_005625915, XM_005625916, XM_005626094, XM_005626103, XM_005627034, XM_005627035, XM_005627037, XM_005627039, XM_005627659, XM_005627660, XM_005627846, XM_005627848, XM_005627853, XM_005627854, XM_005627859, XM_005627992, XM_005628575, XM_005628657, XM_005628742,
XM_005628793, XM_005628821, XM_005628822, XM_005628956, XM_005628957, XM_005628959, XM_005628960, XM_005629339, XM_005630028, XM_005630214, XM_005631099, XM_005631100, XM_005631101, XM_005631520, XM_005631521, XM_005631522, XM_005631523, XM_005631524, XM_005631525, XM_005631526, XM_005631527, XM_005631528, XM_005631530, XM_005631531, XM_005631532,
XM_005631533, XM_005631534, XM_005631791, XM_005631792, XM_005631807, XM_005631866, XM_005631991, XM_005633076, XM_005633077, XM_005633078, XM_005633255, XM_005633257, XM_005633682, XM_005634332, XM_005634333, XM_005634334, XM_005634799, XM_005635722, XM_005636119, XM_005636120, XM_005636806, XM_005637750, XM_005637882, XM_005637935, XM_005637936,
XM_005637937, XM_005637938, XM_005637939, XM_005637940, XM_005637973, XM_005638069, XM_005638070, XM_005638071, XM_005638318, XM_005638358, XM_005638360, XM_005638902, XM_005638944, XM_005638945, XM_005638993, XM_005639043, XM_005639044, XM_005639045, XM_005639046, XM_005639439, XM_005639441, XM_005639510, XM_005639513, XM_005639514, XM_005639576,
XM_005639577, XM_005639578, XM_005639579, XM_005639580, XM_005639796, XM_005639797, XM_005639818, XM_005639819, XM_005639820, XM_005639821, XM_005639941, XM_005640189, XM_005640234, XM_005640238, XM_005640239, XM_005640259, XM_005640271, XM_005640522, XM_005640523, XM_005640722, XM_005640969, XM_005640970, XM_005641023, XM_005641432, XM_005641706,
XM_005641707, XM_005641708, XM_005642000, XM_014106336, XM_014106337, XM_014106499, XM_014106503, XM_014106504, XM_014106593, XM_014106742, XM_014107541, XM_014107544, XM_014107547, XM_014107548, XM_014107551, XM_014107742, XM_014107950, XM_014108542, XM_014108543, XM_014108544, XM_014108545, XM_014108546, XM_014108688, XM_014108778, XM_014108808,
XM_014108810, XM_014108811, XM_014108812, XM_014108813, XM_014108814, XM_014108815, XM_014108816, XM_014108817, XM_014108818, XM_014108819, XM_014108820, XM_014108821, XM_014108886, XM_014108890, XM_014108891, XM_014109315, XM_014109376, XM_014109556, XM_014109703, XM_014109731, XM_014109780, XM_014109782, XM_014109783, XM_014109816, XM_014109885,
XM_014110050, XM_014110173, XM_014110174, XM_014110175, XM_014110176, XM_014110177, XM_014110178, XM_014110179, XM_014110180, XM_014110181, XM_014110182, XM_014110183, XM_014110184, XM_014110185, XM_014110221, XM_014110369, XM_014110375, XM_014110376, XM_014110380, XM_014110382, XM_014110717, XM_014110718, XM_014110719, XM_014110828, XM_014110832,
XM_014110835, XM_014110844, XM_014110849, XM_014110851, XM_014110867, XM_014111022, XM_014111023, XM_014111039, XM_014111041, XM_014111070, XM_014111289, XM_014111293, XM_014111561, XM_014111775, XM_014111961, XM_014111962, XM_014111995, XM_014112248, XM_014112264, XM_014112265, XM_014112276, XM_014112318, XM_014112319, XM_014112852, XM_014112853,
XM_014112912, XM_014112970, XM_014112972, XM_014113121, XM_014113122, XM_014113165, XM_014113179, XM_014113180, XM_014113181, XM_014113182, XM_014113253, XM_014113254, XM_014113255, XM_014113256, XM_014113291, XM_014113358, XM_014113402, XM_014113404, XM_014113405, XM_014113891, XM_014113893, XM_014113895, XM_014114043, XM_014114044, XM_014114045,
XM_014114046, XM_014114047, XM_014114423, XM_014114535, XM_014114536, XM_014115054, XM_014115261, XM_014115457, XM_014115490, XM_014115719, XM_014115882, XM_014115944, XM_014115945, XM_014115946, XM_014115947, XM_014115949, XM_014115950, XM_014115951, XM_014116002, XM_014116166, XM_014116864, XM_014117332, XM_014117374, XM_014117375, XM_014117376,
XM_014117377, XM_014117378, XM_014117379, XM_014117522, XM_014117523, XM_014117524, XM_014117525, XM_014117722, XM_014117902, XM_014117903, XM_014117904, XM_014117905, XM_014117906, XM_014117907, XM_014117908, XM_014117996, XM_014118027, XM_014118028, XM_014118118, XM_014118119, XM_014118154, XM_014118155, XM_014118161, XM_014118162, XM_014118164,
XM_014118165, XM_014118253, XM_014118263, XM_014118558, XM_014118559, XM_014118560, XM_014118561, XM_014118562, XM_014118563, XM_014118564, XM_014118566, XM_014118567, XM_014118568, XM_014118569, XM_014118570, XM_014118571, XM_014118572, XM_014118573, XM_014118574, XM_014118809, XM_014118810, XM_014118812, XM_014119283, XM_014119521, XM_014119607,
XM_014119693, XM_014119694, XM_014119990, XM_014120003, XM_014120004, XM_014120005, XM_014120006, XM_014120180, XM_014120953, XM_014120954, XM_014120955, XM_014120956, XM_014121147, XM_014121148, XM_014121149, XM_014121436, XM_014121437, XM_014121521, XM_014122004, XM_014122005, XM_014122030, XM_014122353, XM_014122354, XM_014122601, XM_014122602,
XM_014122603, XM_014122604, XM_531828, XM_535270, XM_535590, XM_535876, XM_537432, XM_539175, XM_540881, XM_540970, XM_544702, XM_545786, XM_547086, XM_547960, XM_549199, XM_549364, XM_843445, XM_844832, XM_845041, XM_846336, XM_846901, XM_848259, XM_848443, XM_848686, XM_849125,
XM_851046, XM_851678, XM_859339, XM_861842
